Compound: oxytocin
Species: Homo sapiens
Database: DrugCentral

Targets (5):
- AVPR1A (arginine vasopressin receptor 1A): pEC50 6.91; gpcr
- AVPR1B (arginine vasopressin receptor 1B): pEC50 6.35; gpcr
- AVPR2 (arginine vasopressin receptor 2): pEC50 6.1; gpcr
- OXT (oxytocin/neurophysin I prepropeptide): secreted
- OXTR (oxytocin receptor): agonist; mechanism of action; pKi 9.1; gpcr
